Organism: Escherichia coli K-12 MG1655
Source: iModulonDB, dataset precise815
Method: independent component analysis of an RNA expression compendium
Expression variance explained: 0.35%

Member genes:
- ymfD (b1137): e14 prophage; putative SAM-dependent methyltransferase [Coenzyme transport and metabolism]
- ymfE (b1138): e14 prophage; uncharacterized protein YmfE
- lit (b1139): e14 prophage; cell death peptidase Lit [Post-translational modification, protein turnover,and chaperones]
- intE (b1140): e14 prophage; putative integrase [Replication, recombination and repair]
- xisE (b1141): e14 prophage; putative excisionase [Function unknown]
- ymfI (b1143): e14 prophage; protein YmfI
- ymfJ (b1144): e14 prophage; protein YmfJ
- ymfK (b1145): e14 prophage; putative repressor protein YmfK [Transcription]
- tfaP (b1155): e14 prophage; putative tail fiber assembly protein TfaP [Function unknown]
- tfaE (b1156): e14 prophage; putative tail fiber assembly protein TfaE [Function unknown]
- mcrA (b1159): e14 prophage; 5-methylcytosine-specific restriction enzyme McrA [Defense mechanisms]
- icdC (b4519): protein IcdC [Energy production and conversion]
- iraM (b1160): anti-adaptor protein IraM, inhibitor of sigma(S) proteolysis [Transcription]

iModulon: e14 Removal iModulon
Category: Prophage
